# NFAT5 (nuclear factor of activated T cells 5)

Organism: Homo sapiens
Source: ChEA3 tissue library, osteoblast
Content: genes co-expressed with the factor in samples of this tissue

Co-expressed genes (300):
ZFC3H1, WNK1, FCHSD2, GLS, KIF3A, KLHL27, RNPC3, RALGAPB, GON4L, TTC13, ZKSCAN8, YTHDF3, DCAF5, ZNF224, ATP6V0A1, ZNF117, LMO7, WDR26, EIF4G3, PKD2, FNBP4, GOLM2, SPIN3, ATP11B, LIMA1,
NRBP2, SOS1, CCDC146, ERV3-1, RCOR3, MYSM1, FEM1B, GPR135, ZNF248, MT-ND4L, PPIP5K1, ZNF528, PREPL, MARF1, PNISR, TAB3, PLEKHH2, ARID4A, MT-ND5, ZKSCAN1, EZH1, UBN2, ATOSA, FAM13B, ZNF605,
PTPN21, PFN1P2, NBPF12, ZNF84, RP11-384K6.6, GOLGB1, CLCC1, TJP1, NKTR, ZNF418, ZNF846, ACAD11, DMTF1, BCLAF3, SIDT2, ABCA2, DCAF8, ZNF251, KIAA1671, BRAF, ZNF587, PTPRM, POGZ, SEL1L, SH3YL1,
PDCD6IP, AF011889.5, SRSF11, RP11-49C9.2, RP11-419C5.2, LHX4, SS18, MYO6, NSD3, ZNF234, OGT, TAF1, ZNF449, ZNF577, KRIT1, WWC2, ZMAT3, CMAHP, ZNF514, NF1, ZNF10, RP11-927P21.5, TTC14, UBE2Q2P1, ETFDH,
MPDZ, OGA, ZNF841, RAPH1, MIA3, NCSTN, PRRG1, GOLGA8N, TMPRSS9, RNF11, ITFG1, TARBP1, NT5C2, ZNF415, PRPF39, CCNT2, RRAGB, INPP4A, KIAA0232, MT-CYB, IDS, CTC-471F3.5, RBM33, BMS1P1, PLGLB1,
FKTN, MEF2A, ASAP1, GPBP1L1, ZNF83, GCC2, PCYOX1, GRAMD2B, SLC46A3, BPTF, TCAF1, VPS13A, HERC2P9, CRIM1, SYNRG, LRRC37A3, GIT2, RNF103, PSEN1, BRD10, CACNA2D1, ABI2, PLA2G12A, POMT1, TMEM131,
STK38, RP13-104F24.1, C2orf66, CCDC191, MAN2A2, CSAD, CDC16, GOLGA6L5P, HEG1, ITGA11, COLQ, MON2, GABBR1, EXOC6B, CTSO, PJVK, NCOA3, ITGA7, BTAF1, DCAF17, RP11-632K20.7, ALDH5A1, MAP3K7, HECTD4, CCPG1,
CALM2P2, ZMYM6, MED23, HGSNAT, KMT2E, KLC1, AC005517.3, SIPA1L1, RAB2B, NAALADL2, RP11-644F5.10, ZFAND5, ARMCX2, CMTM4, CEACAM19, ATXN7, NBR1, SERINC3, PBLD, IQSEC1, BBX, PEAK1, MET, PRKAR1A, FAM8A1,
ZNF655, SCAF11, ZFP28, TGOLN2, CYP2E1, GOLGA8J, HSPA12A, TRIM66, FOXJ3, TBC1D3B, ITGBL1, AGO4, PON2, SGPP1, TSSK4, RTN4, UBE2G2, SEC31B, INTS3, YTHDC2, CALD1, CCDC80, GOLGA8B, EP400P1, ZNF135,
RBM26, AKAP11, FBXL17, EEA1, NDFIP2, WSB1, KHDC4, CTBS, MZF1, VAMP1, NPIPB5, TTBK2, RGL4, SUPT7L, CTD-2623N2.3, GALNT11, RP11-295P9.13, NAPEPLD, CLIC4, MAP4K5, NPEPPS, PIAS1, PHKB, UBXN2B, RNF146,
BIVM-ERCC5, ZNF320, RBM5, BMPR2, GOLGA8A, ZNF329, SPIRE1, CALML6, STX7, EXD2, RP11-274B21.2, DOP1A, FYRD1, CCDC39, ARID4B, CCNL1, GTF2I, GTF2IP1, MMAA, INHA, NALCN, ARHGEF17, CDC42EP3, ACOX2, RFX7,
SERINC1, ZNF160, DYNC2I1, GOPC, LYRM9, BICD1, LMF1, DAB2, RP4-631H13.6, RMDN2, MAST3, TMEM47, MASP2, ZNF767P, PPIEL, TMEM50B, NEMF, USP48, FAM91A1, SEC61A2, ITSN2, THOC2, UBXN4, MDGA1, ATP6AP2
